Phenotype: abnormal chiasmata formation
Species: Mus musculus
Database: Mouse Genome Informatics, Mammalian Phenotype annotations of single-gene genotypes
Description: atypical contact between nonsister chromatids of homologous chromosomes during meiosis I, precluding formation of the expected number of cross-shaped configurations representing recombination events
Identifier: MP:0008966
Parent terms: is a abnormal meiosis
Child terms with annotated genes: absent chiasmata formation (6)

Genes whose perturbation gives this phenotype (16):
- Tex19.1 (testis expressed gene 19.1): Tex19.1<tm1(rtTA2S*M2,lacZ)Jw>/Tex19.1<tm1(rtTA2S*M2,lacZ)Jw> PMID:21103378
- 4930447C04Rik (RIKEN cDNA 4930447C04 gene): 4930447C04Rik<em1Amp>/4930447C04Rik<em1Amp> PMID:27796301
- Hormad1 (HORMA domain containing 1): Hormad1<tm1Rajk>/Hormad1<tm1Rajk> PMID:21079677; Hormad1<tm1Atot>/Hormad1<tm1Atot> PMID:21478856; Hormad1<tm1.2Atot>/Hormad1<tm1.2Atot> PMID:21478856
- Prdm9 (PR domain containing 9): Prdm9<em2Kpgn>/Prdm9<em2Kpgn> PMID:33097538; Prdm9<tm1Ymat>/Prdm9<tm1Ymat> PMID:33097538
- Tcfl5 (transcription factor-like 5 (basic helix-loop-helix)): Tcfl5<tm1.1Frem>/Tcfl5<tm1.1Frem> PMID:35768632
- Hfm1 (helicase for meiosis 1): Hfm1<Gt(OST347241)Lex>/Hfm1<Gt(OST347241)Lex> PMID:23555294
- Shoc1 (shortage in chiasmata 1): Shoc1<tm2Rjpz>/Shoc1<tm2Rjpz> PMID:29742103
- Brme1 (break repair meiotic recombinase recruitment factor 1): Brme1<em1Hirok>/Brme1<em1Hirok> PMID:32345962
- Trip13 (thyroid hormone receptor interactor 13): Trip13<Gt(RRB047)Byg>/Trip13<Gt(RRB047)Byg> PMID:20711356; Trip13<Gt(CH0621)Wtsi>/Trip13<Gt(CH0621)Wtsi> PMID:20711356
- Exo1 (exonuclease 1): Exo1<tm1Wed>/Exo1<tm1Wed> PMID:12629043
- Tex12 (testis expressed 12): Tex12<tm1Hoog>/Tex12<tm1Hoog> PMID:18611960
- Brip1 (BRCA1 interacting protein C-terminal helicase 1): Brip1<Gt(RRI409)Byg>/Brip1<Gt(RRI409)Byg> PMID:26490168
- Mlh1 (mutL homolog 1): Mlh1<tm1Lisk>/Mlh1<tm1Lisk> PMID:25533956
- Spdya (speedy/RINGO cell cycle regulator family, member A): Spdya<tm1.1Klad>/Spdya<tm1.1Klad> PMID:28031483
- Hormad2 (HORMA domain containing 2): Hormad2<tm1.2Atot>/Hormad2<tm1.2Atot> PMID:22549958
- Ube2b (ubiquitin-conjugating enzyme E2B): Ube2b<tm1Jhjh>/Ube2b<tm1Jhjh> PMID:12556476

Further genes annotated to more specific terms (5):
Ankrd31, Ccnb1ip1, Meiosin, Mir202, Zcwpw1
